Set: GOBP_ANTIBACTERIAL_INNATE_IMMUNE_RESPONSE
Species: Homo sapiens
Database: MSigDB 2026.2.Hs, GO biological process
Description: antibacterial innate immune response
Exact source: GO:0140367

Members (23):
APOL1, CAMP, CXCL6, DCD, DEFB103A, DEFB103B, DEFB136, EPX, IL33, LTF, MARCHF2, MIRLET7B, MPEG1, NFKB1, NOD2, RASGRP4, ROMO1, SLC15A2, STING1, TFEB, TLR2, TLR6, UMOD
